# autosomal recessive nonsyndromic deafness 42

Organism: Mus musculus
Source: Rat Genome Database disease ontology annotations
Evidence codes: IAGP association of genotype and phenotype; ISO sequence orthology

An autosomal recessive nonsyndromic deafness that has material basis in mutation in the ILDR1 gene on chromosome 3q13.

Genes annotated directly (1):
- Ildr1 (immunoglobulin-like domain containing receptor 1): IAGP from MouseDO; ISO from CTD; ISO from OMIM; 1 more

Identifier: DOID:0110500
Synonyms: autosomal recessive deafness 42; AUTOSOMAL RECESSIVE NONSYNDROMIC HEARING LOSS 42; DFNB42; ILDR1-RELATED CONDITION
Parent terms: is a autosomal recessive nonsyndromic deafness
